Organism: Homo sapiens
Source: miEAA, miRTarBase mature

microRNAs (6):
hsa-let-7b-5p hsa-miR-15b-5p hsa-miR-17-5p hsa-miR-26b-5p hsa-miR-744-5p hsa-miR-9-5p

microRNA set: QARS
